Organism: Homo sapiens
Source: Rat Genome Database disease ontology annotations
Evidence codes: EXP inferred from experiment; IAGP association of genotype and phenotype

Genes annotated directly (1):
- CDH3 (cadherin 3): EXP from CTD; IAGP from ClinVar; IAGP from OMIM; 2 more

Disease: congenital hypotrichosis with juvenile macular dystrophy
A hypotrichosis that has material basis in a autosomal recessive mutation of the CDH3 gene on chromosome 16q22.1.
Identifier: DOID:0110711
Synonyms: HJMD; hypotrichosis with cone-rod dystrophy; hypotrichosis with juvenile macular dystrophy; juvenile macular degeneration and hypotrichosis; juvenile macular dystrophy and congenital hypotrichosis
Parent terms: is a autosomal recessive disease; is a physical disorder; is a macular degeneration; is a hypotrichosis
